prostaglandin H2 endoperoxidase reductase activity
Drosophila melanogaster, Gene Ontology annotations

Catalysis of the reaction: prostaglandin F2alpha + NADP+ = prostaglandin H2 + NADPH + H+.

Identifier: GO:0036130
Synonyms: PGH2 9,11-endoperoxidase; PGH2 9-,11-endoperoxide reductase
Parent terms: is a oxidoreductase activity, acting on the CH-OH group of donors, NAD or NADP as acceptor
Aspect: molecular function
Evidence codes: IEA electronic annotation; ISS sequence or structural similarity

Genes annotated directly (1):
- Akr1B (Aldo-keto reductase 1B): enables, ISS; IEA
